Organism: Homo sapiens
Source: Enrichr library Rare Diseases AutoRIF ARCHS4 Predictions
Set type: genes associated with a disease
Resource: https://amp.pharm.mssm.edu/geneshot/

Genes (200):
A1CF A2M AADAC ABCB4 ABCC2 ABCD1 ABCG5 ABCG8 ACAA1 ACOX2 ACSM5 ADH1A ADH1C ADH4 ADH6 AFM AGFG2 AGT AGXT AHSG AKR1C4 ALB ALDH4A1 AMBP ANG
ANGPTL3 AOX1 APCS APOA2 APOA5 APOC1 APOC2 APOC3 APOC4-APOC2 APOH APOM ARG1 ARHGEF10L ASGR1 ASGR2 ASL ATRN BAAT BHMT2 C2 C2orf72 C3 C3P1 C4A C4BPA
C5 C6 C8A C8B C9 CERS2 CFB CFHR2 CFHR5 CFI CPB2 CPN1 CYP27A1 CYP2C18 CYP2C8 CYP2C9 CYP2D6 CYP2E1 CYP4A11 CYP4F2 CYP8B1 DPYS EHHADH ENTPD5 EPHX1
F11 F12 F13B F2 F5 F7 F9 FABP1 FGA FGB FGG FGL1 FMO3 FMO5 FTCD FURIN G6PC1 GJB1 GLUD1 GLYCTK GRINA GRN GYS2 H6PD HAO1
HAO2 HGD HGFAC HNF4A HNMT HP HPD HPN HPR HPX HRG HSD17B6 IL13RA1 INHBC ITIH1 ITIH2 ITIH3 ITIH4 KNG1 LAMP1 MAT1A MBL2 MGAT4B MLXIPL MOGS
MST1 MST1P2 MTND4P20 NAGLU NAT2 NR1H4 NR1I2 NUCB1 OAF OGFR ORM1 ORM2 OSGIN1 OTC P4HB PAH PC PCK1 PCK2 PCYT2 PLA2G12B PLEKHM2 PLG PLGLB2 PON1
POR PROC PRODH2 RBP4 RP11-903H12.5 RP4-608O15.3 RP5-966M1.6 RRBP1 SAA4 SDF4 SDS SEC16B SELENOP SEMA4G SEPHS2 SERPINA1 SERPINA11 SERPINA4 SERPINA5 SERPINA7 SERPINC1 SERPIND1 SERPINF2 SLC10A1 SLC22A1
SLC22A7 SLC25A47 SLC28A1 SLC2A2 SLC38A3 SLC39A14 SLCO1B1 SLCO2B1 SMLR1 TDO2 TF TGOLN2 TM4SF5 TMBIM1 TMEM127 TMEM176A TMEM63B TMPRSS6 TOM1 UGT1A4 UGT2B10 UGT2B4 UGT2B7 UROC1 VTN

Gene set: Galactosemia
